Organism: Danio rerio
Source: Alliance of Genome Resources disease annotations
Evidence codes: IEA electronic annotation

Associated genes (2):
- glmna (glomulin, FKBP associated protein a): implicated via orthology, IEA based on GLMN (Hsa)
- glmnb (glomulin, FKBP associated protein b): implicated via orthology, IEA based on GLMN (Hsa)

Disease: glomangioma
A benign perivascular tumor that is a morphologic variant of the glomus tumor characterized by the presence of dilated veins, surrounded by small clusters of glomus cells. Glomangiomas are most often present in patients with multiple lesions.
Identifier: DOID:2436
Synonyms: Glomus Tumors, Multiple; Glomus Vagale Tumors; Glomuvenous Malformation; Glomuvenous malformations; GVM; multiple glomangiomas
Parent terms: is a autosomal dominant disease; is a glomus tumor; is a benign perivascular tumor
